Tfdp1 (transcription factor Dp 1)
Mus musculus, RegNetwork

Targets (14):
- Smad2 (SMAD family member 2)
- Rbl1 (RB transcriptional corepressor like 1)
- Smad3 (SMAD family member 3)
- L3mbtl2 (L3MBTL2 polycomb repressive complex 1 subunit)
- Ccne1 (cyclin E1)
- Rb1 (RB transcriptional corepressor 1)
- Myc (Myc proto-oncogene, bHLH transcription factor)
- Ccne2 (cyclin E2)
- E2f1 (E2F transcription factor 1)
- Rnf2 (ring finger protein 2)
- Sertad1 (SERTA domain containing 1)
- Epc1 (enhancer of polycomb homolog 1)
- Rbl2 (RB transcriptional corepressor like 2)
- Smad4 (SMAD family member 4)
